extrapyramidal and movement disease
Rattus norvegicus, Rat Genome Database disease ontology annotations

Identifier: DOID:13839
Parent terms: is a movement disease
Evidence codes: ISO sequence orthology

Genes annotated directly (1):
- Cyp2d4 (cytochrome P450, family 2, subfamily d, polypeptide 4): susceptibility, ISO PMID:11927839
